tropomyosin binding
Bos taurus, Gene Ontology annotations

Binding to tropomyosin, a protein associated with actin filaments both in cytoplasm and, in association with troponin, in the thin filament of striated muscle.

Identifier: GO:0005523
Parent terms: is a cytoskeletal protein binding
Aspect: molecular function
Evidence codes: IBA biological aspect of ancestor; IDA direct assay; IEA electronic annotation

Genes annotated directly (4):
- ACTN1 (actinin alpha 1): enables, IDA PMID:153745
- TNNT1 (troponin T1, slow skeletal type): enables, IBA
- TNNT2 (troponin T2, cardiac type): enables, IBA
- TNNT3 (troponin T3, fast skeletal type): enables, IBA

Genes annotated directly: enables, IEA; IBA (4):
- TMOD1 (tropomodulin 1)
- TMOD2 (tropomodulin 2)
- TMOD3 (tropomodulin 3)
- TMOD4 (tropomodulin 4)

Genes annotated directly: enables, IEA (6):
- NEBL (nebulette)
- LMOD2 (leiomodin 2)
- LMOD1 (leiomodin 1)
- A0AAA9TJX2
- PYCARD (PYD and CARD domain containing)
- LMOD3 (leiomodin 3)
